# histone H3K27 trimethyltransferase activity

Organism: Sus scrofa
Source: Gene Ontology annotations
Aspect: molecular function
Evidence codes: IEA electronic annotation

Catalysis of the reaction: L-lysyl27-[histone H3] + 3 S-adenosyl-L-methionine = 3 H+ + N6,N6,N6-trimethyl-L-lysyl27-[histone H3] + 3 S-adenosyl-L-homocysteine. This reaction is the successive addition of three methyl groups to the unmethylated lysine residue at position 27 of histone H3, producing histone H3K27me3.

Genes annotated directly (3):
- NSD3 (nuclear receptor binding SET domain protein 3): enables, IEA
- EZH2 (enhancer of zeste 2 polycomb repressive complex 2 subunit): enables, IEA
- EZH1 (enhancer of zeste 1 polycomb repressive complex 2 subunit): enables, IEA

Identifier: GO:0140951
Synonyms: histone H3-K27 trimethylase activity; histone H3K27 mono/di/trimethylase activity; histone H3K27 trimethylase activity; histone lysine N-trimethyltransferase activity (H3-K27 specific)
Parent terms: is a histone H3K27 methyltransferase activity
